Organism: Canis lupus familiaris
Source: Gene Ontology annotations
Aspect: biological process
Evidence codes: IEA electronic annotation

Genes annotated directly (1):
- NPR2 (natriuretic peptide receptor 2): involved in, IEA

GO term: vestibulocochlear nerve maturation
A developmental process, independent of morphogenetic (shape) change, that is required for the vestibulocochlear nerve to attain its fully functional state. This sensory nerve innervates the membranous labyrinth of the inner ear. The vestibular branch innervates the vestibular apparatus that senses head position changes relative to gravity. The auditory branch innervates the cochlear duct, which is connected to the three bony ossicles which transduce sound waves into fluid movement in the cochlea.
Identifier: GO:0021647
Parent terms: is a cranial nerve maturation; part of vestibulocochlear nerve development
